larynx cancer
Drosophila melanogaster, Alliance of Genome Resources disease annotations

A respiratory system cancer that is located in the larynx.

Identifier: DOID:2596
Synonyms: laryngeal cancer; laryngeal cancers; larynx cancers; malignant laryngeal neoplasm
Parent terms: is a respiratory system cancer; is a Laryngeal Neoplasms
Child terms with annotated genes: glottis cancer (1); laryngeal carcinoma (19)
Evidence codes: IEA electronic annotation

Associated genes (2):
- Gpxl (Glutathione peroxidase-like): implicated via orthology, IEA based on GPX1 (Hsa)
- mus201 (mutagen-sensitive 201): implicated via orthology, IEA based on ERCC5 (Hsa)

Further genes annotated to more specific terms (19):
Cat, CatB, CG7497, Cortactin, Dif, dl, Egfr, hyd, hyx, Lpt, Mkk4, Mlh1, ry, sl, slp1, spel1, Traf6, WDR79, XRCC1
